Fos (Fos proto-oncogene, AP-1 transcription factor subunit) (part 4 of 6)
Mus musculus, UniBind robust binding sites

Method: ChIP-seq peaks with a well-placed motif match, within 1000 bases of a transcription start site; from most of the collection's experiments

Genes with a site, most supported first, continued:
Gm13421, Col5a1, Ralgds, Ttf1, Setx, Mir133c, Endog, Ier5l, Tor1a, Fnbp1, Gpr107, D330023K18Rik, Abl1, Gm13427, LOC139307843, Qrfp, Plpp7, Dpm2, ENSMUSG00000085463, Ptgs1, ENSMUSG00000085201, Scai, Kynu, Mmadhc, Gm13483,
Rif1, ENSMUSG00000086129, Pkp4, Marchf7, Gca, Csrnp3, ENSMUSG00000085386, Nostrin, Tlk1, Dync1i2, Hat1, Rps13-ps8, Atp5mc3, Lnpk, ENSMUSG00000087205, Fkbp7, Itga4, Pde1a, Btbd18, Timm10, Mir7000, Ext2, Abtb2, Gm13913, ENSMUSG00000077705,
ENSMUSG00000087910, Gm28183, 4930412B13Rik, Gpr176, Disp2, Rpap1, AV039307, Ttbk2, Tubgcp4, Zscan29, Sord, Secisbp2l, Astl, Gm52974, ENSMUSG00000093203, Gm14010, Gm25703, Idh3b, Siglec1, Crls1, Gm14104, ENSMUSG00000081243, Plcb1, Ism1, ENSMUSG00000085071,
Snrpb2, Rrbp1, Snx5, Mgme1, Cstdc2, Cst3, Sdcbp2, Angpt4, Csnk2a1, Defb26, 1700030C14Rik, Snta1, ENSMUSG00000084897, Acss2, Rab5if, 5430405H02Rik, Dsn1, Tgm2, Gm14302, Gm20458, Dbndd2, Zfp335, Zfp335os, Pard6b, Nfatc2,
ENSMUSG00000085158, Vapb, Ctsz, ENSMUSG00000082641, Prelid3b, Pex2, Zc2hc1a, Pag1, Gm5150, Dnajc5b, Cpb1, Tbl1xr1, Mannr, Mfn1, Dnajc19, Rpl31-ps15, Abhd18, Jade1, ENSMUSG00000103843, Gm37203, Mgst2, Maml3, Gm30074, Gm2447, Supt20,
Gm42843, Pfn2, Dhx36, Mme, Ssr3, ENSMUSG00000048916, Ptx3, Ift80, Smc4, Gm37892, ENSMUSG00000103695, Gm43348, Tlr2, Fhdc1, Prcc, Rusc1, Krtcap2, Dpm3, Slc50a1, Cks1b, Pmvk, Atp8b2, Ilf2, Chtop, S100a7a,
ENSMUSG00000097515, Gm42463, Hmgb1-ps5, Golph3l, Gm42671, Mtmr11, ENSMUSG00000105610, Txnip, Ankrd35, Gphr, Gja5, Acp6, Gm18982, Trim45, Gm43465, Gm42941, Gm43244, Dennd2c, Dclre1b, Ap4b1, Gm43064, Gm43260, ENSMUSG00000105659, Gm43329, Sort1,
Mybphl, ENSMUSG00000105371, Vcam1, Lrrc39, Ptbp2, Arsj, Tifa, ENSMUSG00000087877, Gm22322, Ppa2, Gm43254, Cenpe, ENSMUSG00000080330, Gm24457, 4930519L02Rik, Clca4b, ENSMUSG00000105619, Ssx2ip, ENSMUSG00000048652, Ifi44, Penk, ENSMUSG00000085996, 4930480G23Rik, Faxc, Pou3f2,
Manea, Bach2, Casp8ap2, Pnrc1, Mob3b, Gm12366, C9orf72, ENSMUSG00000084828, ENSMUSG00000082008, Rpp25l, Il11ra1, Glipr2, Alg2, Sec61b, ENSMUSG00000087614, Lpar1, ENSMUSG00000081755, Trim32, Gm11403, Megf9, Bnc2, Adamtsl1, Dennd4c, Cdkn2b, ENSMUSG00000085710,
Tm2d1, ENSMUSG00000088548, Usp1, Cachd1, Sgip1, Ssbp3, Orc1, Prpf38a, 8030443G20Rik, Tesk2, Kif2c, Tmem53, Armh1, Slc6a9, Hpcal4, Gm12926, Pou3f1, ENSMUSG00000098760, Gm12915, Cdca8, Airim, Snip1, Adprs, AU040320, Ncdn,
Gjb3, Phc2, Nhsl3, Pef1, Eya3, Xkr8, Stmn1, ENSMUSG00000092812, Aunip, Tmem50a, Gale, C1qa, Zbtb40, Pink1, ENSMUSG00000098364, Pla2g5, Aldh4a1, Mfn2, Nppb, Nppa, Gm13206, Pgd, Pik3cd, Mir34a, Gm37795,
Gm23405, Per3, Wrap73, Cfap74, Tmem240, 1500002C15Rik, Sdf4, Fam133b, Gm43017, Pex1, Rbm48, Lrrd1, Gtpbp10, Cdhr17, Cd36, Gm43215, Pmpcb, Kmt2e, Pus7, Abcf2, 1700096K18Rik, Mpv17, Gm43659, Gpn1, ENSMUSG00000107142,
Ppp1cb, Gm22847, Tada2b, Cfap184, Gm25767, Rab28, ENSMUSG00000107193, Gm42551, Fgfbp1, Gm42981, Ldb2, Lcorl, ENSMUSG00000105459, Gm42770, Ppargc1a, Smim20, Gm42635, Gm43628, Gm43792, Gm43279, Gm43280, ENSMUSG00000082420, Slc30a9, ENSMUSG00000085363, Gabra2,
Atp10d, Nipal1, Lnx1, Gm42575, Gm7467, Nmu, Gm34648, Slc4a4, Cox18, 2010109A12Rik, Ccni, Ccng2, Cnot6l, Gm35394, Hnrnpdl, Abraxas1, Gm43514, Hsd17b11, Gm43302, Gbp6, Lrrc8d, Slc49a3, Zfp932, ENSMUSG00000097863, Gm42489,
Gm43759, Ficd, Gm43335, Alkbh2, Ung, Myo1h, Gltp, Tchp, Pxn, Cit, Rfc5, ENSMUSG00000086075, Gm43785, Gm16064, Tbx3, Trafd1, Gm42020, Tctn1, Gm15846, P2rx4, Anapc5, Orai1, ENSMUSG00000106555, Snrnp35, Gtf2h3,
Eif2b1, Tpst1, Gm42992, Cldn4, Abhd11, Gm43372, Baz1b, Por, Gm38082, Fis1, Gm36266, Agfg2, Pilrb1, ENSMUSG00000106478, Gm43495, Gpr146, Snx8, Ap5z1, Zfp316, ENSMUSG00000097287, Eif2ak1, Arpc1a, Ptcd1, Cpsf4, ENSMUSG00000106733,
ENSMUSG00000107164, Hsph1, ENSMUSG00000097321, Bet1, LOC118567432, Asb4, Sem1, Cav1, Pot1a, Zfp800, Snd1, Calu, Tspan33, Strip2, Zc3hc1, Cep41, Mir29a, Gm13857, Luc7l2, Gm49041, Gm44470, Ezh2, Pdia4, Gimap6, Fam221a,
Cycs, 5430402O13Rik, ENSMUSG00000098536, Hoxa4, Fkbp14, Itprid1, Pyurf, Gng12, ENSMUSG00000053442, Rmnd5a, Gm26628, Gm15864, Dctn1, Pradc1, Dusp11, 4930553P18Rik, Gm44292, Chchd6, Rbsn, Kbtbd8, ENSMUSG00000085413, AY512915, Tafa1, 1700049E22Rik, Gm44116,
Gm44439, Brpf1, Gm43935, Ogg1, Gm15492, Ghrl, Gm44033, Gm18485, Gm43863, Tuba8, Gm15856, M6pr, Necap1, Gm44132, Clec4n, Ndufa9, Rhno1, ENSMUSG00000030363, Clec2h, Gm16186, Clec2d, Gm47861, Tmem52b, Klrk1, ENSMUSG00000107839,
4930579D09Rik, Sox5, Dnai7, Bhlhe41, Med21, Stk38l, Mir295, Mir294, Mir291b, Mir293, Isoc2b, Zfp583, Trim28, Chmp2a, Ube2m, Bicra, Zfp541, Meis3, Qpctl, Snrpd2, Gm25134, Polr1g, Gm23099, Exoc3l2, Relb,
Cadm4, Zfp574, Prx, Zfp607b, Pak4, Sirt2, Nfkbib, Ech1, Dpf1, Tbcb, Polr2i, E130208F15Rik, Usf2, Pepd, Zfp939, ENSMUSG00000046372, Gm33989, Zfp141, Siglece, Klk9, Vrk3, Zfp473, Pnkp, Nosip, Prrg2,
Snord32a, ENSMUSG00000065628, Snord35a, Snord34, Mir5121, Ppfia3, Mtag2, ENSMUSG00000076036, Ftl1, ENSMUSG00000110350, Tsg101, Tmem86a, Gm45474, Nav2, ENSMUSG00000109203, Gm44913, Gm45235, Gas2, Mir344b, Asb7, Lins1, Mfge8, Rccd1, Zscan2, 2900076A07Rik,
Tlnrd1, Gm44847, AI314278, Prss23, Gm44907, Dlg2, Ankrd42, Ddias, Prcp, Gm22226, Lrrc32, Gdpd5, Rnf169, Gm34821, Trim21, Rrp8, Taf10, Snora3, Dennd5a, Tmem41b, B430319F04Rik, Lyve1, Ctr9, Eif4g2, Parva,
ENSMUSG00000085049, Gm45017, Pik3c2a, ENSMUSG00000108461, ENSMUSG00000084492, Vps35l, ENSMUSG00000108979, Polr3e, Ubfd1, Ears2, Kdm8, Lat, Pagr1b, Cd2bp2, Gm44729, Zfp747l1, Prr14, Ctf1, Bckdk, Rgs10, Fgfr2, Ctbp2, Dhx32, 5830432E09Rik, Mgmt,
Ptdss2, Eps8l2, Cd81, R74862, Tnfrsf22, Rab20, Cul4a, Pcid2, ENSMUSG00000109625, Slc25a15, 1810012K16Rik, ENSMUSG00000106605, ENSMUSG00000110127, Ash2l, Hgsnat, 2310008N11Rik, Zfp703, ENSMUSG00000109869, Tnks, ENSMUSG00000054247, 5430403N17Rik, ENSMUSG00000110116, ENSMUSG00000110321, Ufsp2, Cfap96,
Ankrd37, ENSMUSG00000100706, ENSMUSG00000110289, Gm32568, Gm39185, Lpl, Zfp964, Zfp961, Calr3, 1700030K09Rik, Zfp827, Gm8079, Smarca5, Rfx1, C330011M18Rik, Cacna1a, Trir, Wdr83, Wdr83os, Dnaja2, ENSMUSG00000098534, Cbln1, Gm2694, Tent4b, Ndrg4,
E2f4, Psmb10, Smpd3, Cdh3, Vps4a, Gm16208, Gm22193, St3gal2, Rfwd3, 4933408N05Rik, Cmip, Gm45747, Snai3, ENSMUSG00000093124, Aprt, Spg7, ENSMUSG00000064450, Mir21c, Gm45746, Gm32014, 1700012B09Rik, Gm25791, ENSMUSG00000106649, Zfp317, ENSMUSG00000110915,
Carm1, Plppr2, Ecsit, Cnn1, Gm27240, Hyls1, Pate2, Or8g54, Gm48129, Gm48736, Gm29961, Rnf26, Gm26737, Gm49380, Nlrx1, Hinfp, Mpzl2, Mpzl3, Gm48840, Il10ra, Pcsk7, Sidt2, Sdhd, Timm8b, Cryab,
Hspb2, Layn, Ddx10, Cul5, Gm16124, Gm16380, Ulk3, Nptn, Pkm, ENSMUSG00000074256, Pif1, Oaz2, Ice2, Rnf111, Gm47824, Gm34829, Lca5, Tent5a, Pgm3, ENSMUSG00000111874, Ripply2, Snx14, Gm26082, 4930524O08Rik, Ctsh,
Morf4l1, Gm37953, Ppp2r3a, Gm47416, Nudt16, Atp2c1, Poc1a, Rad54l2, 6430571L13Rik, Nprl2, Cyb561d2, Nicn1, ENSMUSG00000103103, Cdc25a, Scap, 4930520O04Rik, Ccr4, Golga4, Xylb, Slc22a14, Wdr48, Gm2449, 5830454E08Rik, Ctnnb1, Gm47095,
Higd1a, ENSMUSG00000111079, Gm47128, Cxcr6, Flicr, Ppp1r3f, Gpkow, Suv39h1, ENSMUSG00000088211, Gm14493, Med14, Gm14634, Uxt, A230072C01Rik, Il13ra1, Upf3b, Zfp449, Fhl1, Gdi1, Cmc4, Gk, Pola1, Eif2s3x, Klhl15, Amer1,
Pdzd11, Kif4, Taf1, Ogt, Gm14860, ENSMUSG00000081004, Btk, 5730412P04Rik, Prps1, Atg4a, ENSMUSG00000083379, Tspyl2, Hccs, Uty, Lypla1, Gm37988, Tcf24, ENSMUSG00000104025, Gm15818, Rpl7, Ube2w, ENSMUSG00000102766, Gm19028, Khdrbs2, Rab23,
Ptpn18, ENSMUSG00000101223, 1110002O04Rik, Ankrd39, ENSMUSG00000087589, Unc50, Coa5, Lonrf2, Il1r2, Il1rl1, Slc67a2, Mrps9, Fhl2, Gm5700, Gm28893, Gm28151, Gm37393, 9330175M20Rik, ENSMUSG00000101702, Asnsd1, Gm28551, Asdurf, Dnah7a, Ankrd44, Plcl1,
Ndufb3, Hycc2, Nop58, Gm11576, ENSMUSG00000082160, Pard3b, Cmklr2, Fastkd2, Mdh1b, Fzd5, Gm24729, Rpe, Gm37957, Atic, Fn1, Apol7d, Ttll4, Zfand2b, Ankzf1, Atg9a, Gmppa, Chpf, Tmem198, Gm15180, Farsb,
ENSMUSG00000104497, Mff, ENSMUSG00000097564, Gm29519, Psmd1, Pde6d, Ngef, Hjurp, Gm19085, Ndufa10, Or6b2, Stk25, Gm28536, Ing5, Gm18666, Fam174a, Gm7967, Zcchc2, Gm7160, Serpinb7, Gm38212, Ralb, Slc35f5, Gpr39, Rab3gap1,
Mcm6, ENSMUSG00000101549, F730311O21Rik, Rbbp5, 6030442K20Rik, Btg2, Tnni1, Ascl5, Kif21b, Gm15850, Gm37099, Gm5833, ENSMUSG00000099808, Gm34816, Aspm, Cdc73, Glrx2, Ska2l-ps, ENSMUSG00000102095, Shcbp1l, Glul, Teddm2, Mir8114, Gm29282, Fam20b,
Gm38256, Brinp2, Prrc2c, Sele, F5, Slc19a2, ENSMUSG00000103400, Pogk, Mir6347, Ddr2, Adamts4, B4galt3, Nectin4, Arhgap30, Mir7683, Dusp23, Ifi206, Ifi202b, Spta1, Kmo, Sdccag8, Cep170, Gm37463, Cdc42bpa, H3f3a,
H3f3aos, Sde2, Pycr2, Wdr26, Cnih3, Aida, Mia3, Mtarc1, Gm38268, Gm37134, Angel2, Hhat, ENSMUSG00000100872, Hsd11b1, Mir3962, Cr1l, ENSMUSG00000094906, Fbxo5, Mtrf1l, Oprm1, Pcmt1, Ppil4, Ginm1, Stxbp5, Reps1,
Gm4922, Il20ra, Rps2-ps3, Gm48189, E030030I06Rik, Mir7663, Gm53002, Stx7, Med23, Gm18507, Cenpw, Gm47485, Fyn, Gm25613, Gm47867, Cdk19, Hace1, Gm49339, Lilrb4b, Nus1, Mcm9, LOC100504180, Gm23058, Ccdc138, Slc29a3,
Macroh2a2, ENSMUSG00000088674, Sirt1, Nrbf2, Gm32255, Ipmk, Gnaz, Rab36, Derl3, Chchd10, Pcnt, Pttg1ip, Cfap410, Icosl, ENSMUSG00000064317, Rrp1, ENSMUSG00000112652, Abca7, Pcsk4, Reep6, ENSMUSG00000104429, Adat3, Scamp4, Dot1l, Thop1,
Cactin, BC024063, ENSMUSG00000112110, Tdg, Nfyb, Chst11, Gm25657, Rfx4, ENSMUSG00000112326, Timp3, Chpt1, Gm48867, Eea1, ENSMUSG00000117008, ENSMUSG00000111923, Gm48884, Gm18409, ENSMUSG00000096586, Tmtc2, Gm15663, Ccdc59, Mettl25, Otogl, Nav3, ENSMUSG00000088553,
Phlda1, Gm20758, ENSMUSG00000089934, Rab3ip, ENSMUSG00000112627, ENSMUSG00000112029, Irak3, Gm38141, Kics2, Mon2, Gm47839, Eef1akmt3, Dtx3, F420014N23Rik, Dctn2, ENSMUSG00000092593, Naca, Cnpy2, ENSMUSG00000088393, Nabp2, Myl6, Cdk2, Pik3ip1, Gm12592, Pla2g3,
ENSMUSG00000084310, 4921536K21Rik, Snora9, Tbrg4, Gm11987, Gm11991, Gm11992, Sun3, Gm37439, Actr2, Ehbp1, Usp34, Pnpt1, Eml6, Psme4, Asb3, Erlec1, Snrnp25, Gm12111, Tlx3, Gm12116, Nudcd2, Hmmr, A230004M16Rik, Mir146,
Gm12148, Gm12153, Rnf145, Gm12162, ENSMUSG00000076031, Nipal4, Snord96a, Gm12187, Cnot6, Gm12195, Ltc4s, Cdkl3, Kif3a, A430108G06Rik, P4ha2, Gm24198, Anxa6, Slc36a3os, ENSMUSG00000081107, Galnt10, Gm12250, ENSMUSG00000087347, Iba57, Guk1, Rasd1,
Pemt, ENSMUSG00000098502, Alkbh5, Mief2, Mir5100, Dhrs7b, Aldh3a1, Prpsap2, ENSMUSG00000081340, Gm12276, Hs3st3b1, Myh1, ENSMUSG00000085479, Gm12303, Pik3r5, Vamp2, Atp1b2, Fxr2, Gm12309, Ybx2, Gm21988, Rnasek, Rpain, Nup88, Dhx33,
Derl2, Mis12, ENSMUSG00000085230, Pimreg, Zzef1, Cyb5d2, Haspin, Pafah1b1, Gm24211, Serpinf1, Pitpna, Gm16075, Vps53, ENSMUSG00000024205, Git1, Phf12, Spag5, Aldoc, Gm17235, Utp6, Slfn1, Gm48467, Slfn3, Pex12, Gm11429,
Heatr6, Aatf, Dhrs11, 4930502E09Rik, Usp32, Vmp1, Ptrh2, ENSMUSG00000096205, ENSMUSG00000088184, Gm11505, Mks1, Utp18, Mbtd1, Nme2, Tob1, Luc7l3, Lrrc59, Mrpl27, Pdk2, Sp6, Arhgap23, Srcin1, Cisd3, Cacnb1, Gm11629,
Pgap3, Mien1, Gm12352, Gm25106, Ormdl3, Med24, Gm12359, Igfbp4, Krtap4-22, Gm52966, ENSMUSG00000086163, Atp6v0a1, Retreg3, Tubg1, Rundc1, Gm27029, Ptges3l, Mpp2, Hdac5, Mir8101, Atxn7l3, Ccdc43, Map3k14, ENSMUSG00000078635, Plekhm1,
Tlk2, Tanc2, Cyb561, Gm9910, Limd2, ENSMUSG00000075480, Strada, Tcam1, Cd79b, Tex2, 1810010H24Rik, Bptf, ENSMUSG00000085245, Helz, ENSMUSG00000059706, Axin2, Gm11697, Abca8a, Kcnj2, Cdc42ep4, Gprc5c, Cd300a, Cd300ld, Smim5, Trim47,
Rnf157, Prpsap1, Ube2o, Jmjd6, Mettl23, Syngr2, Gm20708, ENSMUSG00000088119, Engase, ENSMUSG00000043993, ENSMUSG00000093264, Slc25a10, ENSMUSG00000086929, Arhgdia, ENSMUSG00000102881, Myadml2, Myadml2os, Aspscr1, Slc16a3, Ogfod3, Hexd, Foxk2, Fn3k, Kif3c, Efr3b,
Pfn4, Fam228b, ENSMUSG00000112404, Ldah, Platr19, Rpl21-ps2, ENSMUSG00000071414, Gm36372, Odc1, Gm49326, Gm48896, 4930480M12Rik, Eipr1, Gm20208, Ccdc71l, Nampt, Gm24922, ENSMUSG00000079143, Tspan13, Etv1, Gm47859, Gm18939, Lrrn3, Nova1, Foxg1,
Scfd1, Cfl2, ENSMUSG00000113209, Ralgapa1, ENSMUSG00000046747, ENSMUSG00000092949, Brms1l, Mbip, Pax9, Foxa1, Trappc6b, Prpf39, Vcpkmt, Sav1, Dhrs7, Sgpp1, Tmem229b, Smoc1, Sipa1l1, Dcaf4, Zfp410, Gm47484, Fcf1, Arel1, Ylpm1,
Tmed10, Gm47819, Gm47863, Vash1, ENSMUSG00000091942, Irf2bpl, Cipc, Ahsa1, ENSMUSG00000106561, Snw1, ENSMUSG00000113658, Pramel51, Gm47109, Foxn3, ENSMUSG00000113268, Gm10432, Atxn3, Cpsf2, ENSMUSG00000093356, Serpina3n, Bdkrb2, Ccdc85c, Hhipl1, Cyp46a1, Gm47187,
3110009F21Rik, Gm48630, Rcor1, Ckb, Gm15996, Btbd6, ENSMUSG00000102313, ENSMUSG00000102332, ENSMUSG00000096074, Ighv8-15, Ighv1-77, ENSMUSG00000093765, Sp8, Macc1, Gdi2, Zmynd11, Heatr1, Lyst, Gm26645, ENSMUSG00000097806, ENSMUSG00000113290, Cdk13, Zscan26, ENSMUSG00000105238, ENSMUSG00000085331,
H2bc22, H2ac22, ENSMUSG00000104750, H3c4, H2bc6, ENSMUSG00000080741, H2bc3, H3c2, ENSMUSG00000106203, Gm11351, Prl6a1, ENSMUSG00000113216, Sox4, A530084C06Rik, Wrnip1, Nqo2, Psmg4, ENSMUSG00000088573, Nrn1, ENSMUSG00000114329, Gm47730, Rreb1, Riok1, ENSMUSG00000114525, Eef1e1,
Mak, Elovl2, Gm48570, Phactr1, Gfod1, Jarid2, 5033430I15Rik, Atxn1, Gm34991, ENSMUSG00000089131, Id4, Nol8, ENSMUSG00000118398, Spin1, Sptlc1, Sfxn1, 4833439L19Rik, Fbxl21, Rmi1, ENSMUSG00000114663, ENSMUSG00000076246, Zfp935, ENSMUSG00000102282, Gm47418, Ptdss1,
Mterf3, Gm17039, Gm28044, Zfp953, Zfp748, 9430065F17Rik, Zfp729a, ENSMUSG00000114923, Fastkd3, Mtrr, Tent4a, Srd5a1, Nsun2, D030007L05Rik, Lpcat1, Exoc3, Lrrc14b, Rhobtb3, ENSMUSG00000114366, LOC118568041, Rasa1, Vcan, Atg10, Acot12, 4833422C13Rik,
Mtx3, Arsb, Gm47210, Lhfpl2, ENSMUSG00000114055, Gm16243, Zbed3, ENSMUSG00000114348, Fcho2, Map1b, Gm26559, Serf1, ENSMUSG00000097022, Smn1, Ocln, Ccnb1, Slc30a5, Pik3r1, Adamts6, Cwc27, Srek1ip1, Rgs7bp, ENSMUSG00000042590, ENSMUSG00000114656, Gm17509,
Nnt, ENSMUSG00000116207, Tmem267, 3110070M22Rik, Kctd6, Gm48595, Gm48857, ENSMUSG00000114789, Ngly1, Rarb, Gm48162, Vdac2, Rps24, Ppif, Anxa11, Ccdc66, ENSMUSG00000109849, Mustn1, Gnl3, Eaf1, Mettl6, Oxnad1, Gpr15lg, Ptger2, ENSMUSG00000082475,
Gm15221, Gm15562, Wdhd1, Socs4, Gm49150, Gm49189, Atg14, Gm49156, Tep1, Gm26782, Rnase4, Ang, Ang2, Supt16, ENSMUSG00000097533, Gm30214, Trav10n, Trav12-2, Trav5-2, Trdd2, Traj13, Traj12, Traj11, Or6e1, Acin1,
Cebpe, Zfhx2, Irf9, Tgm1, Dhrs1, Nop9, Ripk3, Cpap, Zmym5, Zmym2, Ift88, Gm19716, 1700109G14Rik, Rnaseh2b, Gm5802, ENSMUSG00000114571, Serpine3, Mir124a-1hg, Pbk, Gm5464, Ppp2r2a, Gm38409, Nefm, Chmp7, Reep4,
Dmtn, Gm49165, 4930431P22Rik, Gm49002, Zfp957, Kbtbd6, Wbp4, Gm48922, Bora, Mzt1, Klf12, Mir6390, Gm48971, Slitrk6, ENSMUSG00000093362, Slitrk5, Gpr180, Gm18076, Gm49095, C9, Nup155, Cplane1, Rai14, 4930556M19Rik, Rxfp3,
ENSMUSG00000115356, Golph3, 1810049J17Rik, ENSMUSG00000095678, ENSMUSG00000115840, ENSMUSG00000051237, ENSMUSG00000115399, Sema5a, Snhg18, Laptm4b, Rpl30, Vps13b, ENSMUSG00000115834, Gm26766, Atp6v1c1, Gm18092, Sybu, Gm19303, Med30, Ext1, Taf2, Gm49257, ENSMUSG00000115200, Gm49212, Atad2,
Fam91a1, Pvt1, ENSMUSG00000098998, Cyrib, ENSMUSG00000115693, Dennd3, Adgrb1, Zfp41, Top1mt, Naprt, Iqank1, Parp10, Grina, C030006K11Rik, Apol6, Gm49490, Gm36738, Card10, Sh3bp1, Gm49510, Polr2f, 1700088E04Rik, Gm10863, Tmem184b, Josd1,
Apobec3, Tab1, Sgsm3, Xpnpep3, St13, Zc3h7b, Gm49476, Polr3h, Mir33, Ndufa6, Gm20324, Serhl, Rrp7a, Mcat, Ttll12, Parvg, Atxn10, Gm49539, Sco2, Gm18476, Kif21a, Cntn1, ENSMUSG00000109770, Yaf2, Zcrb1,
Pphln1, Prickle1, Pus7l, Irak4, 4833422M21Rik, Slc48a1, Senp1, ENSMUSG00000097150, Drc2, Prkag1, Lmbr1l, Asic1, Smarcd1, Gm25897, Gm27209, AU021063, Spryd3, Zfp740, Sp7, Hoxc11, Gtsf1, Zfp174, Trap1, Pam16, Glyr1,
Ubn1, Rmi2, ENSMUSG00000076258, Snai2, Yars2, Mapk1, Gm49597, Yeats2, Cyp2ab1, Ece2, Gm16863, Fetub, Eif4a2, Gm49514, Bcl6, Gm37419, A230028O05Rik, Atp13a3, Gm25375, Dlg1, Gm24879, Gm26419, Wdr53, Fbxo45, Dynlt2b,
Mylk, Sec22a, Gm23518, Dtx3l, Ildr1, Iqcb1, ENSMUSG00000092636, ENSMUSG00000104844, Tigit, Plcxd2, ENSMUSG00000087066, Bbx, Gm25723, Mir5118, Pcnp, ENSMUSG00000104456, Dcbld2, ENSMUSG00000086827, Arl13b, Cadm2, Gabpa, Atp5pf, Adamts1, Gm22808, ENSMUSG00000055972,
Gm46546, Gm49696, Tmem50b, Gm49961, Setd4, Gm49617, Ttc3, Gm31641, Gm37259, ENSMUSG00000023795, Arid1b, ENSMUSG00000076038, Mir692-1, ENSMUSG00000099735, Rsph3a, Gm1604a, Qki, Afdn, Wdr27, 1600012H06Rik, Fam120b, Rgmb, Zfp160, Zfp54, Zfp53,
Zfp40, ENSMUSG00000117488, Prss27, Atp6v0c, Tbl3, Meiob, Eme2, Ube2i, Antkmt, Jmjd8, Mettl26, Gm16580, Phf1, Zbtb9, Gm50253, Gm10505, Gm49803, Cmtr1, Zfand3, Wdr4, Gm50103, Pknox1, ENSMUSG00000093323, Gm49999, Cyp4f16,
Zfp870, Marchf2, Rps18, Vps52, Slc39a7, Rxrb, Gm20427, H2-DMb1, H2-Eb1, Notch4, Fkbpl, Msh5, Bag6, Prrc2a, Gm17705, H2-Q7, H2-Q10, ENSMUSG00000092368, Gm20454, H2-M3, Cd2ap, Enpp5, Runx2, Vegfa, Polh,
Xpo5, Zfp318, Ttbk1, Mir6976, Ptk7, Rpl7l1, Gm49947, Trem1, Kif6, Gm37173, Tbc1d5, Sh3gl1, Dpp9, Ptprs, Fut4-ps1, Mllt1, Alkbh7, Gtf2f1, ENSMUSG00000109739, Tnfsf9, Gm46575, Fbxl17, Mir6420, 4930583I09Rik, Tmem232,
Ppp4r1, ENSMUSG00000117323, Gm49905, Gm49910, Ehd3, Gm18068, Rasgrp3, Fam98a, Vit, Strn, Cyp1b1, Gm37555, Atl2, Eml4, Srbd1, Msh6, Fbxo11, Gm7400, 4833419F23Rik, Gm50096, Gm26682, Kif5b, Gm50080, Npc1, ENSMUSG00000117536,
Taf4b, Aqp4, Cdh2, Rnf125, Rprd1a, ENSMUSG00000055771, Proc, Gm5969, Fam13b, Matr3, Dnajc18, Gm50199, Slc35a4, Apbb3, Zmat2, Gm38097, Gm29994, Fchsd1, Dele1, 1700086O06Rik, Fgf1, Pou4f3, Ythdc2, Tmed7, Eif1a,
Gm22791, Sncaip, 4933434P08Rik, Gm50365, Gm37337, ENSMUSG00000080671, Gm50385, Marchf3, Ccdc192, 1700066O22Rik, Rbm22, Rps14, Cd74, Arsi, Ppargc1b, Fbxo38, Spink10, Piezo2, Onecut2, Zfp532, Lman1, Prelid3a, Me2, Mapk4, Gm9925,
Lipg, Hdhd2, Gm50347, 4930445N18Rik, Gm50416, Gm50419, Cyb5a, Dok6, Gm50434, ENSMUSG00000024869, Nudt8, 4833408A19Rik, ENSMUSG00000097233, Ssh3, Dpp3, Klc2, ENSMUSG00000117710, Gm50208, Mus81, ENSMUSG00000098543, ENSMUSG00000043488, Tigd3, Pola2, Batf2, Rasgrp2,
Dnajc4, Atl3, Gm25894, Nxf1, Taf6l, Gm50139, Snora57, 1810009A15Rik, Mir5136, Gm49416, Ints5, Rab3il1, Mir6993, Fen1, Tmem258, Sdhaf2, Ms4a14, Or5a21, Cntf, Vps13a, Gm50181, Gda, Apba1, Zng1, Dmrt2,
2610016A17Rik, ENSMUSG00000100075, Papss2, Atad1, Ch25h, Ifit1, Ifit1bl2, Fgfbp3, Myof, Cep55, ENSMUSG00000069554, Rbp4, Ccnj, Frat1, Rrp12, Pgam1, Mms19, Ubtd1, Loxl4, Ndufb8, Pprc1, Pitx3, Calhm2, Neurl1a, Gm50302,
Smndc1, ENSMUSG00000117768, Pdcd4, Shoc2, Bbip1, Gm32441, Tdrd1, Atrnl1, Rab11fip2, ENSMUSG00000091378, Eif3a, Rpp38, Taf3, Atp5f1c, Kin, Gm37343, Gm37851, Ankrd16, Fbh1, Mllt10, ENSMUSG00000086340, Carlr, Msrb2, Gm13347, Arrdc1,
Pnpla7, Mrpl41, Cysrt1, Sapcd2, Npdc1, Fcna, Bmyc, Cacfd1, Brd3os, Cercam, Odf2, Kyat1, Asb6, BC005624, Ass1, Eeig1, St6galnac4, St6galnac6, Ak1, Snora65, ENSMUSG00000085087, Ralgps1, Zbtb34, Gapvd1, Gm35202,
Zbtb6, Rabgap1, Zbtb26, Strbp, Nr6a1, Arpc5l, Ppp6c, Gm13491, Rbm43, Arl5a, A430018G15Rik, Cacnb4, Ccdc148, Scn3a, Galnt3, Gm28638, Gm26743, Stk39, Phospho2, Cfap210, Ssb, Gad1, Sp3os, Ola1, Chn1,
Gm13943, Itprid2, ENSMUSG00000097187, Cnot12, Gm13712, Or4c123, Or4c35, ENSMUSG00000085471, ENSMUSG00000091037, Arhgap1, Zfp408, ENSMUSG00000081730, Prdm11, Mir129-2, Mir129b, Ldlrad3, Nat10, Cd59a, Pax6, Gm13914, Ccdc34, Dph6, Gm13972, ENSMUSG00000103562, Oip5os1,
Nusap1, Oip5, Mga, Haus2, Lrrc57, Map1a, Golm2, Gm14019, B2m, Coxfa4l3, ENSMUSG00000087682, Cops2, Galk2, Ncaph, Stard7, ENSMUSG00000103957, Bub1, Anapc1, Ckap2l, Gm14023, Vps16, Pced1a, Slc23a2, Tmem230, Tmx4,
ENSMUSG00000085640, Mir1952, Pcsk2, Pcsk2os1, Kat14, Pet117, Sec23b, Ralgapa2, Kiz, Thbd, Apmap, Gins1, 4930556L07Rik, H13, Tpx2, Hck, Tspyl3, Eif2s2, Dynlrb1, Trp53inp2, Edem2, Uqcc1, Spag4, Nfs1, Romo1,
Scand1, Ndrg3, Rbl1, Snhg17, Arhgap40, Plcg1, Fitm2, ENSMUSG00000053353, Tomm34, Snx21, ENSMUSG00000085274, ENSMUSG00000093063, AY702102, Cass4, Rae1, Gnas, Zfp971, 4930591A17Rik, Taf4, 4921531C22Rik, Cables2, Gid8, Fndc11, Zgpat, Arfrp1,
Zbtb46, Dnajc5, Gm16685, Gm37647, Pmp2, Rbis, ENSMUSG00000103769, Ythdf3, Pde7a, Gm37136, ENSMUSG00000074664, Prkci, Ttc14, ENSMUSG00000106584, Fxr1, Gm43077, Sox2ot, 1700017M07Rik, Zfp267, Cetn4, Gm43439, Fgf2, 1700017G19Rik, Mfsd8, Gm2011,
Larp1b, Pcdh10, 2610316D01Rik, 4930577N17Rik, Setd7, ENSMUSG00000104166, Gm37675, Gm42898, Proser1, Ufm1, Ankub1, ENSMUSG00000088570, ENSMUSG00000103502, Gpr149, Gm34240, Kpna4, Serpini1, Pdcd10, Golim4, Gm37256, Gm10291, Gucy1b1, Fhip1a, Btf3-ps12, Etv3l,
Mettl25b, Isg20l2, Trim46, 4632404H12Rik, Snapin, S100a13, S100a1, Sprr2k, Gm43774, Pogz, Pi4kb, Lysmd1, Scnm1, Gabpb2, Gm16740, Ctsk, Gm20632, ENSMUSG00000094812, Polr3gl, Prkab2, Tbx15, Spag17, Tent5c, ENSMUSG00000053957, ENSMUSG00000087759,
Ttf2, Slc22a15, Gm43242, Gm42679, Sike1, Gm43062, Gm25009, Syt6, Lrig2, Slc16a1, Gm43846, Wdr77, Atp5pb, Gm42890, Dennd2d, Lamtor5, Strip1, ENSMUSG00000078604, ENSMUSG00000106359, Amigo1, Gm12523, Tmem167b, Stxbp3, Rnpc3, Extl2,
Slc30a7, ENSMUSG00000105729, Rtca, Gm43542, ENSMUSG00000093054, ENSMUSG00000097311, Tlcd4, Alg14, ENSMUSG00000106455, Fnbp1l, Gm22713, Gm42971, Alpk1, Cfi, Rpl34, Gm42997, Sgms2, Gm43192, Trmt10a, Mttp, Adh7, Adh4, Adh5, Pdlim5, Kyat3,
Prkacb, ENSMUSG00000105797, ENSMUSG00000106515, Adgrl4, Ifi44l, ENSMUSG00000105698, Nexn, Zzz3, Ak5, St6galnac3, Rabggtb, ENSMUSG00000065463, Gm43400, Ndufaf6, Trp53inp1, Virma, Rad54b, Cdh17, Runx1t1, Ripk2, Parail, Pnisr, 1700025O08Rik, ENSMUSG00000089323, Ndufaf4,
Gm11903, Rragd, Gabrr2, Ndufb6, Smu1, Enho, Gm12406, Pigo, Unc13b, Tesk1, Hint2, 1700055D18Rik, ENSMUSG00000088892, Xpa, Nans, Tgfbr1, Nr4a3, Tex10, Mexis, Rad23b, Gm26138, Ptbp3, ENSMUSG00000046145, Hdhd3, Rgs3,
Orm1, Akna, Tlr4, Gm11751, ENSMUSG00000088367, Gm11408, ENSMUSG00000083219, Gm12421, Haus6, Slc24a2, Focad, Mir491, Gm12851, Jak1, 0610043K17Rik, E130102H24Rik, Mier1, Gm26047, ENSMUSG00000106163, Dhcr24, Cimap2, Cyb5rl, Mrpl37, Glis1, Lrp8os3,
Lrp8os2, Coa7, Eps15, Rnf11, Cdkn2c, Spata6, Gpbp1l1, Nasp, Mutyh, Toe1, Gm26330, Snord55, Dph2, St3gal3, Ppih, Foxo6, Exo5, Zfp69, Pabpc4, Akirin1, 4933427I04Rik, ENSMUSG00000086275, 1700021L23Rik, Inpp5b, Ak2,
Rbbp4, Zbtb8os, Bsdc1, Hdac1, Txlna, Tinagl1, Snord85, Oprd1, Snora73a, Snhg3, Gm12999, Gm22767, Tent5b, Nudc, ENSMUSG00000085009, Hmgn2, Cd52, Zfp593, Ldlrap1, Syf2, Lypla2, Gm24362, ENSMUSG00000059291, ENSMUSG00000089199, ENSMUSG00000101493,
Hspg2, Ece1, Sh2d5, Ddost, ENSMUSG00000083326, Pla2g2c, Pla2g2d, Micos10, 4933427I22Rik, ENSMUSG00000086159, Gm13062, Zfp933, Miip, Fv1, Fbxo44, Fbxo2, Disp3, Plch2, Prkcz, Cdk11b, Gm16023, Dvl1, C1qtnf12, 9430015G10Rik, ENSMUSG00000105800,
Cldn12, ENSMUSG00000085352, Gm31752, Gsap, Psmc2, Dnajc2, Gm43110, Nup42, Cdk5, Slc4a2, Gm26648, Kmt2c, Tmem214, Gm43808, Slc5a6, Atraid, Slc30a3, Gm9924, Trim54, Fndc4, Slc4a1ap, Supt7l, Mir3473e, Slbp, ENSMUSG00000106834,
Tnip2, Add1, Mir7036b, Slc75a1, Mir3097, Sh3tc1, D5Ertd579e, Gm40318, Stx18, Gm42711, Bst1, Qdpr, Lap3, ENSMUSG00000077316, Rell1, Pgm2, Gm43837, Tlr1, Ube2k, Nsun7, Gm43795, Atp8a1, Gm5108, Guf1, ENSMUSG00000107291,
Tec, Ociad1, Snora26, Dancr, Gm43416, ENSMUSG00000107061, Ppat, Paics, Spmap2l, ENSMUSG00000107232, Epha5, Csn3, Mthfd2l, Ereg, Gm19610, ENSMUSG00000094938, Btc, ENSMUSG00000096726, Gm43039, Cdkl2, G3bp2, ENSMUSG00000088949, Cxcl9, Gm6450, ENSMUSG00000094471,
Mrpl1, Gm42602, Gm42601, Gm8041, Prdm8, Coq2, Mrps18c, Helq, Gm43511, Slc10a6, Klhl8, Thoc2l, Gm43855, Pigg, Gm43081, Zfp1007, A430073D23Rik, Pgam5, Fbrsl1, Gm42596, A630023P12Rik, Ep400, Gm15559, Ulk1, Kctd10,
Ube3b, Oasl1, Gm13822, Dynll1, ENSMUSG00000086368, Prkab1, 4933424N20Rik, Srrm4, Suds3, Pebp1, Gm30657, Oas1a, Erp29, Gm15547, Acad10, Brap, Sh2b3, Pptc7, Rnf34, Mlxip, Clip1, Gm43797, Vps37b, ENSMUSG00000106261, Tctn2,
Gm42838, Dhx37, Gm43752, Aacs, ENSMUSG00000104971, Rimbp2, Sfswap, ENSMUSG00000104873, Mrps17, Gusb, Tmem248, Gm6598, Galnt17, Gm43187, Rfc2, Bcl7b, ENSMUSG00000080473, Rhbdd2, Tmem120a, Styxl1, Mdh2, Lrwd1, Alkbh4, Prkrip1, Cux1,
4933404O12Rik, Serpine1, Ap4m1, Mcm7, Cnpy4, Taf6, ENSMUSG00000089783, Gm43645, Lamtor4, Gpc2, Stag3, Gm43720, Gm38232, Fam20c, Pdgfa, Gm43195, Mrm2, Nudt1, Ttyh3, Brat1, Rnf216, Fam220a, Smim10l3, Smurf1, Atp5mf,
Zkscan14, Cdk8, Usp12, ENSMUSG00000104845, Lnx2, Polr1d, Flt3, Gm26597, 4930505K14Rik, Gm42791, 5930430L01Rik, Gm15406, Gm43151, ENSMUSG00000106674, N4bp2l1, Rfc3, 4930528H21Rik, Pon3, Pon2, Samtor, ENSMUSG00000098525, Smo, Rncr4, ENSMUSG00000087846, Tmem209
